Organism: Caenorhabditis elegans
Source: WormEnrichr library Anatomic Associations WormBase 2018
Set type: genes associated with an anatomical structure

Genes (37):
apl-1, C14A4.12, cdf-1, cgt-1, cgt-3, dyn-1, elt-3, F55G1.6, fkh-9, fut-1, H10E21.1, hsp-43, inx-11, inx-17, inx-20, inx-6, ipla-1, ipla-7, lec-8, mrp-1, nhr-153, nhr-154, nhr-207, nhr-208, nhr-67,
nhx-8, nud-2, num-1, pcs-1, pdf-1, pdf-2, pha-4, R09A8.5, R12C12.6, tlp-1, tmem-184, wrt-5

Gene set: virR(WBbt:0004510)
